# lysine biosynthetic pathway

Organism: Rattus norvegicus
Source: Rat Genome Database Pathway Ontology annotations
Evidence codes: IEA electronic annotation

Those metabolic reactions involved in the biosynthesis of lysine - an essential amino acid. In plants and bacteria it is synthesized from aspartate.

Genes annotated directly (3):
- Aass (aminoadipate-semialdehyde synthase): IEA from KEGG
- Aadat (aminoadipate aminotransferase): IEA from KEGG
- Aldh7a1 (aldehyde dehydrogenase 7 family, member A1): IEA from KEGG

Identifier: PW:0000074
Parent terms: is a amino acid metabolic pathway (KEGG)
